Organism: Dictyostelium discoideum
Source: Gene Ontology annotations
Aspect: cellular component
Evidence codes: IBA biological aspect of ancestor; ISS sequence or structural similarity

Genes annotated directly (4):
- DDB_G0294290 (xeroderma pigmentosum group G family protein): part of, IBA
- gtf2h1 (general transcription factor IIH component): part of, ISS
- repB (transcription factor IIH subunit): part of, IBA
- DDB_G0280913 (hypothetical protein): part of, IBA

GO term: nucleotide-excision repair factor 3 complex
One of several protein complexes involved in nucleotide-excision repair; possesses endodeoxynuclease and DNA helicase activities. In S. cerevisiae, it is composed of Rad2p and the core TFIIH-Ssl2p complex (core TFIIH is composed of Rad3p, Tfb1p, Tfb2p, Ssl1p, Tfb4p and Tfb5p. Note that Ssl2p is also called Rad25p).
Identifier: GO:0000112
Synonyms: NEF3 complex
Parent terms: is a nucleotide-excision repair complex
